# positive regulation of cellulose biosynthetic process

Organism: Escherichia coli K-12
Source: Gene Ontology annotations
Aspect: biological process
Evidence codes: IMP mutant phenotype

Any process that activates or increases the frequency, rate or extent of cellulose biosynthetic process.

Genes annotated directly (1):
- dgcC (diguanylate cyclase DgcC): acts upstream of or within, IMP PMID:32534064

Identifier: GO:2001008
Synonyms: positive regulation of cellulose anabolism; positive regulation of cellulose biosynthesis; positive regulation of cellulose formation; positive regulation of cellulose synthesis
Parent terms: is a positive regulation of macromolecule biosynthetic process; is a positive regulation of carbohydrate metabolic process; is a regulation of cellulose biosynthetic process
Regulates: positively regulates cellulose biosynthetic process
